immunodeficiency 118
Homo sapiens, Alliance of Genome Resources disease annotations

A primary immunodeficiency disease that is characterized by increased susceptibility to the development of disseminated mycobacterial infections in infancy, notably after BCG vaccination and that has material basis in hemizygous mutation in the MCTS1 gene on chromosome Xq24.

Identifier: DOID:0061084
Synonyms: IMD118; Immunodeficiency 118, mycobacteriosis; Immunodeficiency 118, mycobacteriosis, X-linked recessive
Parent terms: is a X-linked recessive disease; is a primary immunodeficiency disease
Evidence codes: IAGP association of genotype and phenotype

Associated genes (1):
- MCTS1 (MCTS1 re-initiation and release factor): implicated, IAGP
